# PMC10040851__F6

Organism: Homo sapiens
Source: Harmonizome dataset PFOCR Pathway Figure Associations 2024
Set type: pathway
Association: protein-pathway associations extracted from figures in published literature
Measurement: association by literature curation

Single-cell atlas reveals shared and distinct immune responses and metabolic profiles in SARS-CoV-2 and HIV-1 infections (Pathway Figure Optical Character Recognition, )

Genes (66):
- MVP (major vault protein)
- HLA-DQA1 (major histocompatibility complex, class II, DQ alpha 1)
- CD74 (CD74 molecule)
- CSF2RB (colony stimulating factor 2 receptor subunit beta)
- FITM2 (fat storage inducing transmembrane protein 2)
- CMTR1 (cap methyltransferase 1)
- OGFR (opioid growth factor receptor)
- TNFAIP3 (TNF alpha induced protein 3)
- PSAP (prosaposin)
- CSK (C-terminal Src kinase)
- CNP (2',3'-cyclic nucleotide 3' phosphodiesterase)
- IFITM3 (interferon induced transmembrane protein 3)
- NAMPT (nicotinamide phosphoribosyltransferase)
- SRI (sorcin)
- FYN (FYN proto-oncogene, Src family tyrosine kinase)
- RHOG (ras homolog family member G)
- CNPY3 (canopy FGF signaling regulator 3)
- PARP14 (poly(ADP-ribose) polymerase family member 14)
- PARP12 (poly(ADP-ribose) polymerase family member 12)
- LYN (LYN proto-oncogene, Src family tyrosine kinase)
- PPL (periplakin)
- BST2 (bone marrow stromal cell antigen 2)
- WAS (WASP actin nucleation promoting factor)
- YTHDF3 (YTH N6-methyladenosine RNA binding protein F3)
- PLSCR1 (phospholipid scramblase 1)
- PSME1 (proteasome activator subunit 1)
- HLA-C (major histocompatibility complex, class I, C)
- SELL (selectin L)
- CD68 (CD68 molecule)
- KIN (Kin17 DNA and RNA binding protein)
- EIF4E3 (eukaryotic translation initiation factor 4E family member 3)
- HLA-DMA (major histocompatibility complex, class II, DM alpha)
- RIPK2 (receptor interacting serine/threonine kinase 2)
- MAX (MYC associated transcriptional regulator X)
- TAF1 (TATA-box binding protein associated factor 1)
- GBP2 (guanylate binding protein 2)
- GRP (gastrin releasing peptide)
- PARP9 (poly(ADP-ribose) polymerase family member 9)
- SAMD9 (sterile alpha motif domain containing 9)
- IFNAR1 (interferon alpha and beta receptor subunit 1)
- HLA-F (major histocompatibility complex, class I, F)
- CD38 (CD38 molecule)
- HLA-DRB1 (major histocompatibility complex, class II, DR beta 1)
- STX7 (syntaxin 7)
- IFIT2 (interferon induced protein with tetratricopeptide repeats 2)
- SLAMF7 (SLAM family member 7)
- SOCS3 (suppressor of cytokine signaling 3)
- PTPN2 (protein tyrosine phosphatase non-receptor type 2)
- CD163 (CD163 molecule)
- HLA-B (major histocompatibility complex, class I, B)
- APC (APC regulator of Wnt signaling pathway)
- SLC25A28 (solute carrier family 25 member 28)
- PSMA2 (proteasome 20S subunit alpha 2)
- PSME2 (proteasome activator subunit 2)
- NMI (N-myc and STAT interactor)
- IRF7 (interferon regulatory factor 7)
- SYK (spleen associated tyrosine kinase)
- CD86 (CD86 molecule)
- SOD2 (superoxide dismutase 2)
- POMP (proteasome maturation protein)
- IFNAR2 (interferon alpha and beta receptor subunit 2)
- RNF213 (ring finger protein 213)
- PTPN1 (protein tyrosine phosphatase non-receptor type 1)
- ACTB (actin beta)
- IRF9 (interferon regulatory factor 9)
- ADAR (adenosine deaminase RNA specific)

Study: PMC10040851
Link: https://pfocr.wikipathways.org/figures/PMC10040851__F6.html
